hsa-miR-410-3p
Homo sapiens, DIANA-TarBase v9

Targets supported by HITS-CLIP (106):
CKAP5 HIPK2 AGAP1 GID4 C1GALT1C1L WASL CHPT1 RNF146 TDP2 DLAT BZW2 MID1IP1 MED12 DESI2 CFL2 ST7 PECAM1 ZNF277 CDK14 BIRC6 PDPK1 GSK3B NR2E1 YAP1 TMEM33
MAP2 VSIG4 ANKRD12 APLP2 TM9SF1 DDI2 SPCS3 PPM1A ADAMTS9 ANO10 RAB5A DST GLCE LMO3 ETS1 ALS2 ERCC6L2 NIPA1 SLC24A2 SHANK2 VPS35 MCFD2 TMOD2 KLHL31 FMR1
GUCY1A2 RLF PSME1 ENSG00000254692 YME1L1 PI4KA HCFC2 PPP4R2 BRF2 ULK1 CACNG3 ENSG00000260342 TM6SF1 INO80D DUSP14 TENT4B TRAPPC11 MAT2A QSER1 MTMR1 INHBB ILRUN PTPRJ MSI2 PDE8A
RHOT1 SRRM1 WDR70 MAPK8 NKAIN2 ATP8A2 HNRNPLL DTNA CSE1L TOP2B ACVR1C SLC4A7 SLC35B2 TTN PDE12 RBBP4 ACSL4 ABI2 CASK TNPO1 ADPGK ARL6IP1 USP13 TBC1D20 IP6K1
CFAP97 FBN1 PDXDC1 ENSG00000288698 RABEP1 SON

Targets supported by Luciferase Reporter Assay (1):
- EDN1 (endothelin 1)

Targets supported by PAR-CLIP (9):
AREL1, HIPK1, INHBA, NUFIP2, RANBP9, MATR3, SIX4, EPHA7, BTBD3
